# abnormal kidney epithelium morphology

Organism: Mus musculus
Source: Mouse Genome Informatics, Mammalian Phenotype annotations of single-gene genotypes

any structural anomaly of the cellular avascular layer of the kidney luminar surfaces

Genes whose perturbation gives this phenotype (8):
- Arsg (arylsulfatase G): Arsg<tm1Tdi>/Arsg<tm1Tdi> PMID:22689975
- Atmin (ATM interactor): Atmin<gpg6>/Atmin<gpg6> PMID:24852369
- Smad3 (SMAD family member 3): Smad3<tm1Cxd>/Smad3<tm1Cxd> PMID:14617750
- Galc (galactosylceramidase): Galc<twi>/Galc<twi> PMID:6319815
- Lzts2 (leucine zipper, putative tumor suppressor 2): Lzts2<tm1.1Zsu>/Lzts2<tm1.1Zsu> PMID:21949185
- Pkd1 (polycystin 1, transient receptor potential channel interacting): Pkd1<tm1Jzh>/Pkd1<tm1Jzh> PMID:12514735
- Pkhd1 (polycystic kidney and hepatic disease 1): Pkhd1<tm1Som>/Pkhd1<tm1Som> PMID:19959710
- Crb3 (crumbs family member 3): Crb3<tm1.2Lprs>/Crb3<tm1.2Lprs> PMID:26631503

Further genes annotated to more specific terms (54):
Arhgap35, Bdkrb2, Bbs4, Sdccag8, Ccp110, Xdh, Glis3, Mks1, Cc2d2a, Gstz1, Sugct, bpck, Nphs2, Tlr4, Tmem216, Ift88, Man2b1, Alms1, Trpv5, Mocos, Wwtr1, Tgfb2, G6pc1, Fan1, Lin7c,
Cep55, Inpp5e, Nphp3, Nek9, Nos3, Cep290, Ddr1, Mgat5b, Dact3, Nfat5, Rrm2b, Gcnt2, Bbs10, Cdk10, Arhgdia, Dcn, Prdx6, Lamb2, Intu, Tmem67, Aqp11, Bcl2, Cplane1, Clec2h, B9d1,
Enkd1, Naglu, Ano1, Slc4a4

Identifier: MP:0004967
Synonyms: abnormal renal epithelium morphology
Parent terms: is a abnormal kidney morphology
Child terms with annotated genes: abnormal renal tubule epithelium morphology (48); abnormal kidney epithelial cell primary cilium morphology (24)
